Cancer cell, Breast, Breast Cancer
Homo sapiens, CellMarker 2.0

Cell Ontology: CL:0001064
Papers: Thymidylate synthase maintains the de-differentiated state of triple negative breast cancers. Cell death and differentiation 2019 (PMID 30737477) | Fine-mapping of a novel premenopausal breast cancer susceptibility locus at Chr4q31.22 in Caucasian women and validation in African and Chinese women. International journal of cancer 2019 (PMID 31087647) | Evaluation of associations between genetically predicted circulating protein biomarkers and breast cancer risk. International journal of cancer 2019 (PMID 31265136) | Tumor infiltrating B-cells signal functional humoral immune responses in breast cancer. JCI insight 2019 (PMID 31408436) | Dissociation of solid tumor tissues with cold active protease for single-cell RNA-seq minimizes conserved collagenase-associated stress responses. Genome biology 2019 (PMID 31623682) | 8q24 genetic variation and comprehensive haplotypes altering familial risk of prostate cancer. Nature communications 2020 (PMID 32251286) | Motion microscopy for label-free detection of circulating breast tumor cells. Biosensors & bioelectronics 2020 (PMID 32275204) | Immunoprophylactic and immunotherapeutic control of hormone receptor-positive breast cancer. Nature communications 2020 (PMID 32732875)
Tissue: Breast
Condition: Breast Cancer

Marker genes (71):
- ADH1B (alcohol dehydrogenase 1B (class I), beta polypeptide): experiment (PMID 31265136)
- AKR1A1 (aldo-keto reductase family 1 member A1): experiment (PMID 31265136)
- ALPI (alkaline phosphatase, intestinal): experiment (PMID 31265136)
- ARHGAP10 (Rho GTPase activating protein 10): review (PMID 31087647)
- B3GNT2 (UDP-GlcNAc:betaGal beta-1,3-N-acetylglucosaminyltransferase 2): experiment (PMID 31265136)
- BCAM (basal cell adhesion molecule (Lutheran blood group)): experiment (PMID 31265136)
- BRCA1 (BRCA1 DNA repair associated): review (PMID 32251286)
- BRCA2 (BRCA2 DNA repair associated): review (PMID 32251286)
- C1GALT1C1 (C1GALT1 specific chaperone 1): experiment (PMID 31265136)
- CA153: experiment (PMID 35368151)
- CAMK1D (calcium/calmodulin dependent protein kinase ID): experiment (PMID 31265136)
- CD36 (CD36 molecule (CD36 blood group)): experiment (PMID 31265136)
- CDH5 (cadherin 5): experiment (PMID 31265136)
- CHST15 (carbohydrate sulfotransferase 15): experiment (PMID 31265136)
- CPNE1 (copine 1): experiment (PMID 31265136)
- CPS-II: experiment (PMID 33495599)
- CRYBB2 (crystallin beta B2): experiment (PMID 31265136)
- CSC: experiment (PMID 30737477)
- CYP3A4 (cytochrome P450 family 3 subfamily A member 4): experiment (PMID 33495599)
- CYP3A5 (cytochrome P450 family 3 subfamily A member 5): experiment (PMID 33495599)
- CYP3A7 (cytochrome P450 family 3 subfamily A member 7): experiment (PMID 33495599)
- DOCK9 (dedicator of cytokinesis 9): experiment (PMID 31265136)
- EDNRA (endothelin receptor type A): review (PMID 31087647)
- ENG (endoglin): experiment (PMID 31265136)
- EPCAM (epithelial cell adhesion molecule): experiment (PMID 31623682)
- ERBB2 (erb-b2 receptor tyrosine kinase 2): reported as HER-2; experiment (PMID 32275204, 34650042); review (PMID 35121449)
- ESR1 (estrogen receptor 1): experiment (PMID 31623682)
- FAM177A1 (family with sequence similarity 177 member A1): experiment (PMID 31265136)
- FASLG (soluble): experiment (PMID 31265136)
- GATA3 (GATA binding protein 3): experiment (PMID 33011748)
- GOLM1 (golgi membrane protein 1): experiment (PMID 31265136)
- HYAL2 (hyaluronidase 2): experiment (PMID 33495599)
- IGFIR (soluble): experiment (PMID 31265136)
- IL3RA (interleukin 3 receptor subunit alpha): experiment (PMID 31265136)
- IR: experiment (PMID 31265136)
- ISLR2 (immunoglobulin superfamily containing leucine rich repeat 2): experiment (PMID 31265136)
- ITK (IL2 inducible T cell kinase): reported as EMT; experiment (PMID 30737477)
- JAG1 (jagged canonical Notch ligand 1): experiment (PMID 31265136)
- KIN (Kin17 DNA and RNA binding protein): experiment (PMID 31265136)
- KLRF1 (killer cell lectin like receptor F1): experiment (PMID 31265136)
- KRT18 (keratin 18): experiment (PMID 31623682)
- KRT19 (keratin 19): experiment (PMID 31623682)
- KRT8 (keratin 8): experiment (PMID 31623682)
- LIFR (soluble): experiment (PMID 31265136)
- MET (MET proto-oncogene, receptor tyrosine kinase): experiment (PMID 31265136)
- NOTCH1 (notch receptor 1): experiment (PMID 31265136)
- panCK: experiment (PMID 31408436)
- PBCS: experiment (PMID 33495599)
- PDCD1 (programmed cell death 1): reported as PD-1; experiment (PMID 32732875)
- PIP (prolactin induced protein): reported as GCDFP-15; experiment (PMID 33011748)
- pKARMA: experiment (PMID 33495599)
- PRDM1 (PR/SET domain 1): experiment (PMID 31265136)
- PSD (pleckstrin and Sec7 domain containing): experiment (PMID 31265136)
- RSPO3 (R-spondin 3): experiment (PMID 31265136)
- SELE (selectin E): experiment (PMID 31265136)
- SELP (selectin P): experiment (PMID 31265136)
- SEMA6A (semaphorin 6A): experiment (PMID 31265136)
- STOM (stomatin): experiment (PMID 31265136)
- SULF2 (sulfatase 2): experiment (PMID 31265136)
- THSD1 (thrombospondin type 1 domain containing 1): experiment (PMID 31265136)
- TIE1 (soluble): experiment (PMID 31265136)
- TLL1 (tolloid like 1): experiment (PMID 31265136)
- TMPRSS11D (transmembrane serine protease 11D): experiment (PMID 31265136)
- TNS2 (tensin 2): experiment (PMID 31265136)
- TPST2 (tyrosylprotein sulfotransferase 2): experiment (PMID 31265136)
- TRPS1 (transcriptional repressor GATA binding 1): experiment (PMID 33011748)
- UKBGS: experiment (PMID 33495599)
- VCAM1 (vascular cell adhesion molecule 1): experiment (PMID 31265136)
- VEGFR2/KDR: experiment (PMID 31265136)
- VEGFR3/FLT4: experiment (PMID 31265136)
- VIM (vimentin): experiment (PMID 32732875)
